pontocerebellar hypoplasia type 2A
Danio rerio, Alliance of Genome Resources disease annotations

A severe pontocerebellar hypoplasia that is characterized by progressive microcephaly, chorea, epilepsy and hyperreflexia, has material basis in autosomal recessive inheritance of mutation in the TSEN54 gene.

Identifier: DOID:0060267
Synonyms: PCH2A; pontocerebellar hypoplasia with progressive cerebral atrophy; Volendam neurodegenerative disease
Parent terms: is a autosomal recessive disease; is a pontocerebellar hypoplasia type 2
Evidence codes: IEA electronic annotation

Associated genes (1):
- tsen54 (TSEN54 tRNA splicing endonuclease subunit): implicated via orthology, IEA based on TSEN54 (Hsa)
